# 3-demethylubiquinone 3-O-methyltransferase activity

Organism: Gallus gallus
Source: Gene Ontology annotations
Aspect: molecular function
Evidence codes: IEA electronic annotation

Catalysis of the reaction: a 3-demethylubiquinone + S-adenosyl-L-methionine = a ubiquinone + S-adenosyl-L-homocysteine.

Genes annotated directly (1):
- COQ3 (coenzyme Q3, methyltransferase): enables, IEA

Identifier: GO:0120537
Parent terms: is a O-methyltransferase activity; is a S-adenosylmethionine-dependent methyltransferase activity
